Polydipsia
Homo sapiens, Harmonizome dataset DisGeNET Gene-Phenotype Associations

Excessive thirst manifested by excessive fluid intake. (Human Phenotype Ontology, HP_0001959)

Link: https://www.disgenet.org/browser/0/1/0/C0085602
Set type: phenotype
Association: gene-phenotype associations curated from genetic association studies
Measurement: genetic association by data aggregation from genome-wide association and other genetic association studies

Genes (60):
- ABCB1 (ATP binding cassette subfamily B member 1)
- ACE (angiotensin I converting enzyme)
- ADRA2A (adrenoceptor alpha 2A)
- AQP2 (aquaporin 2)
- ARNT2 (aryl hydrocarbon receptor nuclear translocator 2)
- AVP (arginine vasopressin)
- AVPR2 (arginine vasopressin receptor 2)
- CA2 (carbonic anhydrase 2)
- CACNA1D (calcium voltage-gated channel subunit alpha1 D)
- CASP3 (caspase 3)
- CASR (calcium sensing receptor)
- CDC73 (cell division cycle 73)
- CISD2 (CDGSH iron sulfur domain 2)
- CLCNKB (chloride voltage-gated channel Kb)
- CLDN10 (claudin 10)
- CLDN16 (claudin 16)
- CLDN19 (claudin 19)
- COMT (catechol-O-methyltransferase)
- CTNS (cystinosin, lysosomal cystine transporter)
- CYP11B1 (cytochrome P450 family 11 subfamily B member 1)
- CYP11B2 (cytochrome P450 family 11 subfamily B member 2)
- CYP1A2 (cytochrome P450 family 1 subfamily A member 2)
- CYP2D6 (cytochrome P450 family 2 subfamily D member 6 (gene/pseudogene))
- DRD2 (dopamine receptor D2)
- FGFR1 (fibroblast growth factor receptor 1)
- GRN (granulin precursor)
- HCRT (hypocretin neuropeptide precursor)
- HCRTR1 (hypocretin receptor 1)
- HESX1 (HESX homeobox 1)
- HNF1A (HNF1 homeobox A)
- HNF1B (HNF1 homeobox B)
- HNF4A (hepatocyte nuclear factor 4 alpha)
- HPSE2 (heparanase 2 (inactive))
- HSD11B2 (hydroxysteroid 11-beta dehydrogenase 2)
- IL6 (interleukin 6)
- ITPR3 (inositol 1,4,5-trisphosphate receptor type 3)
- KCNJ1 (potassium inwardly rectifying channel subfamily J member 1)
- KCNJ10 (potassium inwardly rectifying channel subfamily J member 10)
- KCNJ5 (potassium inwardly rectifying channel subfamily J member 5)
- LEP (leptin)
- LOC105371045
- LRIG2 (leucine rich repeats and immunoglobulin like domains 2)
- NLRC4 (NLR family CARD domain containing 4)
- NLRP3 (NLR family pyrin domain containing 3)
- NPHP1 (nephrocystin 1)
- NPHP3 (nephrocystin 3)
- NPHP4 (nephrocystin 4)
- OTX2 (orthodenticle homeobox 2)
- PROKR2 (prokineticin receptor 2)
- PTPN22 (protein tyrosine phosphatase non-receptor type 22)
- SLC12A3 (solute carrier family 12 member 3)
- SLC5A2 (solute carrier family 5 member 2)
- SOX2 (SRY-box transcription factor 2)
- SOX3 (SRY-box transcription factor 3)
- SYVN1 (synoviolin 1)
- TAAR1 (trace amine associated receptor 1)
- TBC1D9 (TBC1 domain family member 9)
- TMEM67 (transmembrane protein 67)
- UCP2 (uncoupling protein 2)
- WFS1 (wolframin ER transmembrane glycoprotein)
